Compound: MOMETASONE
Species: Homo sapiens
Database: DGIdb

Targets (8):
- ANXA1 (annexin A1): TEND
- AR (androgen receptor): DTC
- CCL11 (C-C motif chemokine ligand 11): NCI
- CD44 (CD44 molecule (IN blood group)): NCI
- HSPB1 (heat shock protein family B (small) member 1): DTC
- IDH1 (isocitrate dehydrogenase (NADP(+)) 1): DTC
- NFE2L2 (NFE2 like bZIP transcription factor 2): DTC
- NR3C1 (nuclear receptor subfamily 3 group C member 1): agonist; ChEMBL, GuideToPharmacology, TEND, TTD, TdgClinicalTrial
